# regulation of protein import into nucleus

Organism: Arabidopsis thaliana
Source: Gene Ontology annotations
Aspect: biological process
Evidence codes: TAS traceable author statement

Any process that modulates the frequency, rate or extent of movement of proteins from the cytoplasm to the nucleus.

Genes annotated directly (1):
- CIP1 (COP1-interactive protein 1): acts upstream of or within, TAS PMID:7753789

Identifier: GO:0042306
Synonyms: regulation of protein import into cell nucleus; regulation of protein transport from cytoplasm to nucleus; regulation of protein-nucleus import
Parent terms: is a regulation of intracellular protein transport; is a regulation of nucleocytoplasmic transport; is a regulation of protein localization to nucleus
Regulates: regulates protein import into nucleus
